# gga-miR-12213-3p

Organism: Gallus gallus
Source: miRDB v6.0
Method: targets predicted by MirTarget, scored from 50 to 100; a score above 80 is most likely real

Predicted targets, score 80 to 90 (287):
NAMPTP1, GRIN3A, HDGFRP3, TFDP2, HLCS, SMNDC1, FRA10AC1, SCCPDH, FBN1, KIAA0232, PDZD8, CTBS, MGA, TMEM8C, BACE2, SREK1, GTF2H2, LOC107051826, NDUFAF4, ALDH1A3, ANKS6, G2E3, HDAC1, PCSK2, LRRC40,
IQSEC1, JMY, FBXL20, PDP1, PLK4, ZFR2, FLCN, NECTIN3, NCEH1, GUCY1A2, CSNK1A1, HMGN1, FAM13C, KDM7A, TPRA1, SUCO, NOS2, RICTOR, FAM102B, PLET1, ZNF532, CDH11, LRRC8D, DCAF7, C8orf34,
TAFA2, LOC101752260, MEGF9, SLC6A1, ACER2, SMAD5, CLSTN1, TMEM181, GDF10, PLXND1, SLC30A7, ZNF367, LUZP1, TMEM17, KBTBD11, MMACHC, RERE, SLC25A30, PTPN6, SUV39H2, ABCC1, ADCY2, NCOR1, EYA2, ACSL3,
RSBN1L, SLN, ST18, STK26, BNIP3L, CD47, AMMECR1L, CLK4, NEXMIF, SCAF8, ZDHHC17, IDS, PPP3R1, RRM2, SGO1, KIF5C, CLIP2, NR3C1, SLC12A2, SEH1L, SNCAIP, ESYT2, FGFR1OP2, ARL5A, NOTUM,
GAD2, KIF1B, NAV2, RXFP3, FAM3C, MTHFD2, USP49, CLDN10, SIN3A, SCN9A, LEF1, SLC26A1, UBE2D3, CACNA2D1, SGIP1, STK4, PRKAA2, PPP2R3B, TPPP, RBFOX1, PTBP2, TM9SF3, TMEM106B, CLIC5, CCNYL1,
SETBP1, UMAD1, MAU2, DGKE, SLITRK6, PTBP1, TAF12, TNR, CACNB4, RYK, BRD3, RAB3C, LHX8, HMGB2, NCOA6, CHERP, LONRF1, SHISA9, SLC38A11, WAC, GPR6, ABHD17B, TEAD1, KCNA6, SEC63,
CEP85, LATS1, IMMT, LGALSL, EDN2, JAG2, PAK3, AGTPBP1, NLGN1, PEAK1, ENPP6, SCAMP4, MESDC2, RAI14, NTRK2, AGRN, FBXO48, GPR85, AEBP2, CNOT8, CNOT1, PPP1R9A, ONECUT2, APCDD1, EZR,
UBE2D2, NF1, ETAA1, EMB, EPHA5, SH3KBP1, ESR2, SLC35D1, KDM6A, ZMYND19, H2AFYMACROH2A1, SETD7, LAMP1, STAG2, FAM124A, DAB2IP, CCDC88B, RAB8A, SMURF2, CHMP6, IMPG1, TUBB1, MEP1B, PHACTR3, NKRF,
UBXN7, RETREG1, EPS8, PDCD10, CLCN4, ALCAM, GPR180, IQGAP2, CCNE2, LMO7, BAG1, ACBD5, COL4A1, GUCA2B, KCNB2, WBP2NL, ATP2A2, MPLKIP, TOX, FAM76B, STK17A, LOC101750251, CREB1, RNF32, EP400,
NAPG, RHOT1, SMURF1, PNRC1, RPS6KA3, PCDH8, CLK2, SCN5A, CLVS2, NARF, INF2, XG, UBE2E3, FSTL1, PIK3R1, GNAT2, GSTT1, LARP4, CEP41, ROCK1, RAI2, CDCA2, HMGCS1, RHOH, MARCHF6,
PHAF1, ALDH6A1, TTC9, SESTD1, RALGAPA1, ARHGAP18, SLC8A1, EDC3, DUSP10, DPY19L3, SLC5A1, SEZ6L, MRPL48, TTBK2, ERNI, TMEM50A, ADGRG6, ZFAT, GPHRB, GPT2, INTS15, ZIC4, ASCL4, ADSS2, FOXE1,
GPD1L, MBNL3, AK2, GLTSCR1L, CLDN1, HNRNPDL, MON2, SLX4IP, PTPN12, NR0B2, PLCH1, NAA15

Predicted targets, score 90 to 100 (197):
ADAM23, ADAMTS5, AHCTF1, ANK3, ANKIB1, ANKRD44, APBA2, ARID5B, ATAD2B, ATP2B1, ATXN1, ATXN7L1, AVL9, B4GALT6, BAZ1B, BCL7A, BICD1, BPTF, BRD1, BRMS1L, BTAF1, CACNA1D, CALB1, CALM2, CCDC6,
CCSER1, CEP44, CEP97, CHAMP1, CHD1, CHIC1, CHL1, CIR1, CKAP5, CLASP2, CNOT2, CNOT6, CNOT6L, CNRIP1, COL11A1, CPEB2, CPEB3, CPSF6, CXCL14, CYR61, DACH1, DDX17, DENND4C, DESI2, DHCR7,
DIPK2A, DLG1, EFR3A, EGLN1, EGR4, ENS-1, ESYT3, F2R, FAM76A, FAR1, FBLN1, FBN2, FBXL17, FGD4, FGFR2, FOXO3, FUT9, FYTTD1, GABPA, GABRB3, GBE1, GDAP2, GNG10, GORASP2, GPR63,
GRM7, GRM8, GSPT2, GTF2A1, HAPLN1, HCFC2, HECTD2, HIRA, HS3ST5, IFT43, IGF2BP2, INO80D, INTS6, IPMK, IRX2, ITPR1, JAG1, KCNK13, KCNMB2, KDM4C, KHDRBS2, KLF4, KLHL15, KPNA1, LGR4,
LOC100858869, LONRF3, LRATD1, LRCH2, MAEA, MAMLD1, MARCHF4, MBNL1, MBTPS1, MED4, MLLT1, MTSS1, NAP1L4, NBEA, NDEL1, NFATC3, NONO, NOTCH1, NR2F1, NR3C2, NR4A2, NUDCD1, OGFRL1, OPRK1, OSBPL8,
OTUD1, PABIR2, PCDH7, PCGF6, PDCD6IP, PDE10A, PDE4B, PDE7A, PELI2, PLA2G15, PLCB4, PLCH2, PLOD2, PLPP3, PPAT, PPM1A, PPP3CA, PRKD3, PTHLH, PTPRA, PTPRT, QKI, RAB11A, RAB14, RBM18,
RBM7, RRAS, RTKN2, RTN4R, RUFY2, SATB1, SBF2, SCN3A, SEC24A, SEPTIN7, SIAH1, SIX5, SLC34A2, SLC44A5, SLIT2, SNTG1, SP4, SPOPL, SUMO1, TAF4, TAOK1, TBLX1, THSD7A, TJP1, TMEM132B,
TMLHE, TNFRSF19, TNRC6C, TOB1, TOB2, TOX3, TRAF6, TRHDE, TSHZ3, TSPAN2, UBE2B, UBE2L3, ULK2, USP12, VAV3, VCAM1, WWC2, XKR4, ZC3H14, ZEB1, ZFHX3, ZNF644

Transcript models since retired from RefSeq, score 80 or more (284):
XM_001234280, XM_003640755, XM_004935074, XM_004936544, XM_004937311, XM_004937516, XM_004937583, XM_004938271, XM_004938345, XM_004938452, XM_004938814, XM_004938815, XM_004939343, XM_004940528, XM_004941321, XM_004941933, XM_004941941, XM_004943320, XM_004943321, XM_004943322, XM_004943460, XM_004943815, XM_004943816, XM_004945336, XM_004945338,
XM_004945340, XM_004945565, XM_004946986, XM_004946990, XM_004946993, XM_004947076, XM_004947701, XM_004949080, XM_004949217, XM_015274162, XM_015274166, XM_015274672, XM_015275146, XM_015275147, XM_015275148, XM_015275149, XM_015275173, XM_015275234, XM_015275780, XM_015275962, XM_015275963, XM_015275967, XM_015276104, XM_015276135, XM_015276136,
XM_015276240, XM_015276619, XM_015276814, XM_015276816, XM_015276865, XM_015276955, XM_015277054, XM_015277123, XM_015277124, XM_015277127, XM_015277399, XM_015277523, XM_015277530, XM_015277567, XM_015277741, XM_015278282, XM_015278284, XM_015278478, XM_015278479, XM_015278480, XM_015278481, XM_015278482, XM_015278483, XM_015278496, XM_015278735,
XM_015278736, XM_015278738, XM_015278739, XM_015278740, XM_015278742, XM_015278819, XM_015278976, XM_015278977, XM_015278979, XM_015278981, XM_015279324, XM_015279325, XM_015279343, XM_015279350, XM_015279361, XM_015279396, XM_015279713, XM_015279884, XM_015279885, XM_015280086, XM_015280094, XM_015280140, XM_015280196, XM_015280251, XM_015280252,
XM_015280300, XM_015280301, XM_015280302, XM_015280303, XM_015280304, XM_015280305, XM_015280306, XM_015280307, XM_015280309, XM_015280597, XM_015280972, XM_015281305, XM_015281532, XM_015281920, XM_015281921, XM_015282080, XM_015282663, XM_015282673, XM_015282674, XM_015282689, XM_015283108, XM_015283123, XM_015283165, XM_015283438, XM_015283439,
XM_015283441, XM_015283442, XM_015283443, XM_015283444, XM_015283445, XM_015283446, XM_015283447, XM_015283448, XM_015283449, XM_015283450, XM_015283483, XM_015283485, XM_015283736, XM_015283846, XM_015283863, XM_015284080, XM_015284212, XM_015284454, XM_015284462, XM_015284534, XM_015284583, XM_015285389, XM_015285552, XM_015285681, XM_015286360,
XM_015286383, XM_015286384, XM_015286389, XM_015286592, XM_015286879, XM_015287364, XM_015287771, XM_015288024, XM_015288121, XM_015288128, XM_015288323, XM_015288839, XM_015289372, XM_015289373, XM_015289564, XM_015290368, XM_015290369, XM_015290666, XM_015290667, XM_015290668, XM_015290669, XM_015290670, XM_015290671, XM_015290672, XM_015290673,
XM_015290674, XM_015290677, XM_015290678, XM_015290680, XM_015290681, XM_015290684, XM_015290737, XM_015290738, XM_015291052, XM_015291057, XM_015291102, XM_015291103, XM_015291104, XM_015291105, XM_015291107, XM_015291110, XM_015291111, XM_015291112, XM_015291610, XM_015291611, XM_015291612, XM_015291613, XM_015291652, XM_015291653, XM_015291654,
XM_015291656, XM_015291658, XM_015291659, XM_015292024, XM_015292135, XM_015292139, XM_015292417, XM_015292975, XM_015292976, XM_015292977, XM_015292978, XM_015292979, XM_015292980, XM_015292981, XM_015292982, XM_015292983, XM_015292984, XM_015292985, XM_015292986, XM_015292988, XM_015292989, XM_015292990, XM_015292991, XM_015292992, XM_015292993,
XM_015292994, XM_015292997, XM_015292999, XM_015293000, XM_015293002, XM_015293005, XM_015293214, XM_015293216, XM_015293289, XM_015293371, XM_015293418, XM_015293465, XM_015293770, XM_015293968, XM_015294033, XM_015294096, XM_015294245, XM_015294246, XM_015294314, XM_015294376, XM_015294589, XM_015294593, XM_015294594, XM_015294595, XM_015295787,
XM_015295800, XM_015295808, XM_015295814, XM_015295822, XM_015295825, XM_015296374, XM_015296375, XM_015296783, XM_015296784, XM_015296785, XM_015296786, XM_015296788, XM_015297142, XM_015297586, XM_015297810, XM_015298411, XM_015299020, XM_015299021, XM_015299022, XM_015299023, XM_015299146, XM_015301618, XM_015301620, XM_015302242, XM_414155,
XM_415687, XM_415936, XM_416397, XM_417344, XM_419698, XM_419869, XM_420237, XM_422352, XM_422773
